# hsa-miR-1469

Organism: Homo sapiens
Source: Enrichr library TargetScan microRNA 2017
Set type: predicted targets of a microRNA
Resource: http://www.targetscan.org/

Genes (120):
ABLIM2, ACAN, ADARB2, AGFG2, AKT1S1, ANAPC11, ANKRD34C, APOE, ARHGEF18, BAIAP3, BCL11A, BCL2, BRF1, C2CD2, CACNA1B, CAPN1, CDON, CEP135, CLASP1, CLYBL, CMIP, CPLX1, CYTH1, DCUN1D2, DHRS13,
DOT1L, DTNB, E2F7, EHMT1, ENGASE, ERN1, FA2H, FAXC, FEZF2, GINS1, GNG7, GRAMD4, H1-10, HAGHL, HAND1, HOXC11, IFI6, IGF1R, IL2RB, INHBB, INPP5D, INTS1, IQCE, IRX4, ISM1,
KCNJ5-AS1, KIF19, KLRG1, KRTAP1-3, LHX5, LRRC14, LRRFIP1, MCL1, MELTF, MGAT4A, MYPOP, NAPEPLD, NDRG1, NEUROG2, NRARP, NRBP2, NUP62, OR2C3, P2RY8, PAX2, PCGF3, PGPEP1, PIP5K1C, PITX1, PLAC4,
PLIN4, POFUT2, PPFIA3, PRKCZ, PRRG2, RAB37, RAI1, RBFOX3, RCC1L, REX1BD, RFLNB, RHOD, RIPPLY3, RSU1, SF1, SH3RF3, SIPA1L2, SNX1, SOX1, SOX8, SPON2, ST3GAL1, STAT5A, STING1, TBX1,
TET3, TLX2, TLX3, TMEM203, TMSB10, TNPO2, TRARG1, TRIM14, TRIM54, UBE2J2, UPF1, VPREB1, VPS4B, VPS53, WASF2, WNT3A, YIF1B, ZBTB32, ZFR2, ZFTA
